Organism: Homo sapiens
Source: DSigDB
Evidence: ChEMBL activity

Targets (1):
- ADORA2A (adenosine A2a receptor)

Compound: Cgs 21680
